Organism: Schizosaccharomyces pombe
Source: Gene Ontology annotations
Aspect: cellular component
Evidence codes: IBA biological aspect of ancestor

Genes annotated directly (2):
- gpi14 (pig-M family mannosyltransferase): part of, IBA
- pbn1 (GPI synthesis protein pig-X): part of, IBA

GO term: glycosylphosphatidylinositol-mannosyltransferase I complex
A protein complex that is involved in the transfer of the four mannoses in the GPI-anchor precursor. In yeast S. cerevisiae this complex consists of Pbn1p and Gpi14p and in rat this complex consists of PIG-X and PIG-M.
Identifier: GO:1990529
Parent terms: is a mannosyltransferase complex; is a endoplasmic reticulum protein-containing complex
